microRNA set: post-embryonic development
Species: Mus musculus
Database: miEAA, miRPathDB GO Biological process mature

microRNAs (1):
- mmu-miR-653-5p
